Organism: Homo sapiens
Source: Enrichr library BioPlex 2017
Set type: proteins that physically interact with the named protein or belong to its complex
Resource: http://bioplex.hms.harvard.edu/

Genes (12):
- CERT1 (ceramide transporter 1)
- CSNK1G1 (casein kinase 1 gamma 1)
- CSNK1G3 (casein kinase 1 gamma 3)
- DCAF16 (DDB1 and CUL4 associated factor 16)
- GINS1 (GINS complex subunit 1)
- GINS2 (GINS complex subunit 2)
- GINS3 (GINS complex subunit 3)
- GINS4 (GINS complex subunit 4)
- LRRIQ1 (leucine rich repeats and IQ motif containing 1)
- MAPK14 (mitogen-activated protein kinase 14)
- NISCH (nischarin)
- SDC1 (syndecan 1)

Gene set: CSNK1G2
